# GOBP_TRANSLATIONAL_ELONGATION

Organism: Homo sapiens
Source: MSigDB 2026.2.Hs, GO biological process

translational elongation

Members (78):
- RNF14 (ring finger protein 14)
- EEF1A2 (eukaryotic translation elongation factor 1 alpha 2)
- EEF1A1 (eukaryotic translation elongation factor 1 alpha 1)
- NPLOC4 (NPL4 homolog, ubiquitin recognition factor)
- EIF4E2 (eukaryotic translation initiation factor 4E family member 2)
- AARS1 (alanyl-tRNA synthetase 1)
- NEMF (nuclear export mediator factor)
- RPLP2 (ribosomal protein lateral stalk subunit P2)
- MTRES1 (mitochondrial transcription rescue factor 1)
- MTRFR (mitochondrial translation release factor in rescue)
- HBS1L (HBS1 like translational GTPase)
- RPLP1 (ribosomal protein lateral stalk subunit P1)
- RNF25 (ring finger protein 25)
- SKIC2 (SKI2 subunit of superkiller complex)
- PELO (pelota mRNA surveillance and ribosome rescue factor)
- ASCC3 (activating signal cointegrator 1 complex subunit 3)
- EEFSEC (eukaryotic elongation factor, selenocysteine-tRNA specific)
- UFL1 (UFM1 specific ligase 1)
- EEF2K (eukaryotic elongation factor 2 kinase)
- EEF2 (eukaryotic translation elongation factor 2)
- EIF5AL1 (eukaryotic translation initiation factor 5A like 1)
- TRNAU1AP (tRNA selenocysteine 1 associated protein 1)
- SEPSECS (Sep (O-phosphoserine) tRNA:Sec (selenocysteine) tRNA synthase)
- EEF1G (eukaryotic translation elongation factor 1 gamma)
- TRIP4 (thyroid hormone receptor interactor 4)
- SARS1 (seryl-tRNA synthetase 1)
- EIF5A2 (eukaryotic translation initiation factor 5A2)
- USP16 (ubiquitin specific peptidase 16)
- SKIC8 (SKI8 subunit of superkiller complex)
- DDRGK1 (DDRGK domain containing 1)
- KLHDC10 (kelch domain containing 10)
- ASCC2 (activating signal cointegrator 1 complex subunit 2)
- UFD1 (ubiquitin recognition factor in ER associated degradation 1)
- TCF25 (TCF25 ribosome quality control complex subunit)
- ANKZF1 (ankyrin repeat and zinc finger peptidyl tRNA hydrolase 1)
- GTPBP1 (GTP binding protein 1)
- RCHY1 (ring finger and CHY zinc finger domain containing 1)
- DIO2 (iodothyronine deiodinase 2)
- USP10 (ubiquitin specific peptidase 10)
- TSFM (Ts translation elongation factor, mitochondrial)
- ALKBH1 (alkB homolog 1, histone H2A dioxygenase)
- EEF1AKMT1 (EEF1A lysine methyltransferase 1)
- CPEB2 (cytoplasmic polyadenylation element binding protein 2)
- ABCE1 (ATP binding cassette subfamily E member 1)
- EIF5A (eukaryotic translation initiation factor 5A)
- SECISBP2 (SECIS binding protein 2)
- SHFL (shiftless antiviral inhibitor of ribosomal frameshifting)
- EEF1D (eukaryotic translation elongation factor 1 delta)
- EEF1AKMT2 (EEF1A lysine methyltransferase 2)
- CUL2 (cullin 2)
- CDK5RAP3 (CDK5 regulatory subunit associated protein 3)
- METTL18 (methyltransferase 18, RPL3 N3(tau)-histidine)
- EEF1A1P5 (eukaryotic translation elongation factor 1 alpha 1 pseudogene 5)
- ELAC1 (elaC ribonuclease Z 1)
- EEF2KMT (eukaryotic elongation factor 2 lysine methyltransferase)
- GFM1 (G elongation factor mitochondrial 1)
- SKIC3 (SKI3 subunit of superkiller complex)
- GCN1 (GCN1 activator of EIF2AK4)
- ZNF598 (zinc finger protein 598, E3 ubiquitin ligase)
- SECISBP2L (SECIS binding protein 2 like)
- SMYD5 (SMYD family member 5)
- CPEB3 (cytoplasmic polyadenylation element binding protein 3)
- EEF1B2 (eukaryotic translation elongation factor 1 beta 2)
- RACK1 (receptor for activated C kinase 1)
- TUFM (Tu translation elongation factor, mitochondrial)
- MRPL44 (mitochondrial ribosomal protein L44)
- PTRH1 (peptidyl-tRNA hydrolase 1 homolog)
- MRPL58 (mitochondrial ribosomal protein L58)
- SELENOT (selenoprotein T)
- UFSP2 (UFM1 specific peptidase 2)
- SAYSD1 (SAYSVFN motif domain containing 1)
- EIF4A3 (eukaryotic translation initiation factor 4A3)
- TRNT1 (tRNA nucleotidyl transferase 1)
- GIGYF2 (GRB10 interacting GYF protein 2)
- VCP (valosin containing protein)
- SRP9 (signal recognition particle 9)
- LTN1 (listerin E3 ubiquitin protein ligase 1)
- GTPBP2 (GTP binding protein 2)

Exact source: GO:0006414
